Gene set: PMC7553275-ppat.1008851.s008.xlsx-UP Expec Genes overlap-Unique To Ileum
Species: Homo sapiens
Database: Enrichr library Rummagene signatures
Study: PMC7553275
Set type: gene sets mined from supplementary tables of open-access papers
Resource: https://rummagene.com/

Labelled up (35):
- ATP6V1G1 (ATPase H+ transporting V1 subunit G1)
- BAD (BCL2 associated agonist of cell death)
- BPGM (bisphosphoglycerate mutase)
- BST2 (bone marrow stromal cell antigen 2)
- CCNC (cyclin C)
- CD164 (CD164 molecule)
- CIB1 (calcium and integrin binding 1)
- CPD (carboxypeptidase D)
- DUOX2 (dual oxidase 2)
- DUOXA2 (dual oxidase maturation factor 2)
- GALNT1 (polypeptide N-acetylgalactosaminyltransferase 1)
- GLO1 (glyoxalase I)
- GNG12 (G protein subunit gamma 12)
- GSKIP (GSK3B interacting protein)
- HSD17B12 (hydroxysteroid 17-beta dehydrogenase 12)
- IMPA1 (inositol monophosphatase 1)
- LMAN1 (lectin, mannose binding 1)
- MAPK3 (mitogen-activated protein kinase 3)
- RCAN1 (regulator of calcineurin 1)
- REG4 (regenerating family member 4)
- SDHD (succinate dehydrogenase complex subunit D)
- SELENOW (selenoprotein W)
- SERPINA3 (serpin family A member 3)
- SLCO1B1 (solute carrier organic anion transporter family member 1B1)
- SLCO1B3 (solute carrier organic anion transporter family member 1B3)
- SLCO1B7 (solute carrier organic anion transporter family member 1B7 (putative))
- STOM (stomatin)
- TIFA (TRAF interacting protein with forkhead associated domain)
- TMCC3 (transmembrane and coiled-coil domain family 3)
- TMEM135 (transmembrane protein 135)
- TRIM31 (tripartite motif containing 31)
- TVP23B (trans-golgi network vesicle protein 23 homolog B)
- TVP23C (trans-golgi network vesicle protein 23 homolog C)
- TVP23C-CDRT4 (TVP23C-CDRT4 readthrough)
- ZFAND6 (zinc finger AN1-type containing 6)
